Transcription factor: NR3C2 (nuclear receptor subfamily 3 group C member 2)
Species: Homo sapiens
Database: ChEA3 tissue library, lymphatic
Content: genes co-expressed with the factor in samples of this tissue

Co-expressed genes (300):
NPHP3, HABP4, ZXDB, EMCN, CEP68, REV1, ZBTB4, RYK, SIRT1, MID2, MECP2, USP25, ZNF25, NR1D2, SKI, PNRC1, DDHD2, WHAMMP2, USP53, FBXL3, NAALAD2, CDK17, UBR3, ZCCHC14, CNST,
NUDT4, CEP120, NFE2L2, PTGS2, NDNF, TENT4B, PCDHB16, MTMR10, ZBTB38, SNX9, PPP1R3B, IL33, NFATC2, SV2B, COLEC12, ZFPM2, CCSER2, LRIG3, PHLDB2, YPEL2, PLEKHA1, BBS2, MBNL2, PGM5, APPL2,
POU6F1, SESTD1, ZSCAN4, ZXDA, PCGF5, ST8SIA6, RP11-693N9.2, KLF9, PRKAA2, ART4, RAPGEF4, MSRB3, AKT3, SLMAP, CHSY1, SAMD8, ARID5B, FGF2, MXI1, CREBRF, VPS13D, SLC60A1, PARD6G, SGK3, SNED1,
NFIA, PARD3B, COBLL1, HAS3, SMAD4, CLIP1, RABGAP1, CFL2, TMEM167B, DNAJC18, PRKAG2, PDZD8, ZMYND11, NEK7, MAP3K3, SYNM, SHISAL1, UBL3, ZDHHC14, ROCK2, MPP7, DYRK1A, CDKN1B, NFKBIZ, KIF13A,
BBIP1, ANGPTL1, ZNF175, SAMD4A, TMEM252, USP24, SENP6, LHFPL6, TNKS2, IGSF10, STOX2, DENND2C, TMOD2, FPGT-TNNI3K, SLC9D1, RALGAPA1, BMERB1, RNF38, SLK, FOSL2, SLC24A1, PDE8A, PTCHD3, ACVR1C, RNF13,
GATAD1, TMEM47, RASA3, PLN, AC018463.4, RP11-213G2.3, PIEZO1, SGTB, KLF3, CXCL3, TGFA, CCDC149, CRTAP, HIPK3, DLC1, C22orf23, PJA2, HEXIM1, GUCY1A1, TMEM117, LRRC8C, FERMT2, CPED1, NRN1, TAMALIN,
CSGALNACT1, JUNB, ERG, HYKK, STK38L, RP11-274B21.1, GFRA1, PDLIM3, RUNX1T1, PRDM4, SESN3, RAB33B, PALMD, TMEM65, BMPR2, SLAIN2, APOD, KDM7A, BST1, PDE5A, ALDH1A2, SBSPON, FGF13, ARPIN, LRCH1,
ARRDC3, KCNMB1, ZFYVE16, CNKSR3, IQCK, AHNAK, NXPH3, RIMKLB, TIPE3, CHMP1B, PLA2G4A, WWP1, ICE2, MEOX2, FBXO3, RNF180, OR1K1, SEMA6A, SYTL4, CXCL2, HTR2A, APC, PRXL2C, KDM6B, SAV1,
FILIP1L, PROX1, SNCAIP, PCDHGA9, TNK1, AC013461.1, ARL10, TAF5L, CRY2, LRCH2, CD55, CAV2, ZBTB21, TP53BP2, RBSN, LVRN, ITGB4, INO80, CREBBP, CHPT1, TM4SF1, PDGFC, DPP8, SLC4A7, PPP1R13B,
RIPK1, MTMR12, MYSM1, TRPC1, PDLIM5, TEK, RASSF10, TRAK2, OLFML1, SELP, HERC2P9, CASQ2, ATP6V0A2, MYLIP, ENTREP1, PHF1, EGLN1, RNF11, RPL7P19, RIPPLY2, PHF2, MCC, SORBS1, RASAL2, RP13-228J13.6,
CNTNAP3B, FZD10, ZNF521, TFF3, ARHGEF37, WSB1, BACH1, LYPD6, NPHP3-ACAD11, ACVR1, PDGFD, CARINH, DPEP2, STARD13, ATP1A2, SCARA3, FRAT1, RNF115, ZNF639, MET, PPP1R12B, TUBE1, KITLG, RAMP3, LRMDA,
VPS54, PCYOX1, SH3D19, FILIP1, SFRP1, THRA, ITGA8, PIK3C2A, PELI2, SBDS, LEPR, SOX7, TTC3P1, MED21, SPAG9, ANKRD46, MYLK, PDE1A, SELE, PALM, TLL1, SYT15, PTCH1, PURA, CBX7
